Set: hands
Species: Homo sapiens
Database: Harmonizome dataset GeneRIF Biological Term Annotations
Set type: biological term
Association: gene-biological term associations from literature-supported statements describing functions of genes
Measurement: association by literature curation

Genes (12):
FLG, GLI3, H19, IHH, MGMT, MICU1, MIPOL1, SCN9A, SLC25A24, TNF, TTR, USP6
